Phenotype: tubulin-glycine ligase activity
Species: Danio rerio
Database: ZFIN single-gene phenotypes, by affected structure or process
Description: Catalysis of the posttranslational transfer of one or more glycine residues to a specific glutamate residue on a target tubulin molecule; acts on alpha or beta tubulin.
Identifier: GO:0070738
Synonyms: tubulin glycylase activity
Parent terms: is a protein-glycine ligase activity
Aspect: molecular function

Genes whose perturbation gives this phenotype (2):
- ttll3 (tubulin tyrosine ligase-like family, member 3): (arrested) AB/TU + MO3-ttll3 ZDB-PUB-110131-16
- ift70 (intraflagellar transport 70): (arrested) ift70<m477/m477> (AB/TU) ZDB-PUB-110131-16
